Gene set: Phospholipids
Species: Homo sapiens
Database: Enrichr library PhenGenI Association 2021
Set type: genes mapped to variants associated with a trait
Resource: https://www.ncbi.nlm.nih.gov/gap/phegeni

Genes (98):
ITGA9, TMEM132C, PPP1R1AP2, PLXNA4, MRPL50P4, FGF12, GCKR, ALG14, PPT2, SNX2P2, LOC100507389, TLCD4, GCNT4, MIR548AG1, XRCC2, IGLON5, LOC102724766, RPL22P7, IL5RA, LINC00347, ZPR1, NUFIP1, CDK17, GNPATP, TLCD4-RWDD3,
PKD2L1, MMS22L, PLEKHA6, OR6M3P, LYZL1, CSNK1A1L, C10orf71-AS1, LPGAT1, GRIK2, CFAP54, ISCA1P6, TPM3P2, LINC00378, ZNF512, EGFL8, TMEM225, AGPAT1, TMEM229B, GPR61, SYT9, PDXDC1, ATP5PBP3, RPL21P93, PNLIPRP2, FADS1,
SRIP1, MIR2113, SIGLEC24P, LOC101928118, LETR1, RPL7P61, TMEM273, CNN3, NCKAP5, OR8I2, JKAMPP1, CAMTA1, HIF1AN, RPL27AP5, LINC01519, RPS12P24, ILKAP, SHISA9, RBFOX1, CEP128, MIR3169, ANXA4, MIR4419B, LOC100129476, NTAN1,
LINC01483, PPT2-EGFL8, CHMP4B, ZNF385D, RNA5SP109, AKAP8P1, SLC25A5P5, RPL26P5, MYO3B, ELOVL2, FAM13C, ABHD3, APOOP5, TMEM258, MGAT5, VN1R70P, B4GALT5, ZNF600, DLG2, TRE-TTC2-1, SNRPFP1, ABCA4, R3HDM2P2
